Organism: Dictyostelium discoideum
Source: Gene Ontology annotations
Aspect: biological process
Evidence codes: IBA biological aspect of ancestor; ISS sequence or structural similarity

Genes annotated directly (1):
- cda (cytidine deaminase): acts upstream of or within, ISS | involved in, IBA

GO term: deoxycytidine catabolic process
The chemical reactions and pathways resulting in the breakdown of deoxycytidine, 2-deoxyribosylcytosine, one of the four major nucleosides of DNA.
Identifier: GO:0006217
Synonyms: deoxycytidine breakdown; deoxycytidine catabolism; deoxycytidine degradation
Parent terms: is a deoxycytidine metabolic process; is a pyrimidine deoxyribonucleoside catabolic process
